ID4 (Homo sapiens): relations recorded in curated interaction databases

ID4 interacts with ASCL3 (BioGRID) [PMID 33961781]; CRK (IntAct) [PMID 17474147]; CUL3 (BioGRID) [PMID 35563538]; FIGLA (BioGRID) [PMID 33961781]; FZR1 (BioGRID) [PMID 33306668, 35440621]; GRB2 (IntAct) [PMID 17474147]; HES1 (HPRD) [PMID 11756408]; ID2 (IntAct/BioGRID) [PMID 28514442, 33961781]; ID3 (HPRD) [PMID 8759016]; METTL2A (IntAct/BioGRID) [PMID 28514442, 33961781]; MKRN2 (BioGRID) [PMID 32460013]; MSGN1 (BioGRID) [PMID 33961781]; MYF6 (IntAct/BioGRID) [PMID 28514442, 33961781]; MYOD1 (HPRD) [PMID 11756408]; MYOG (IntAct/BioGRID) [PMID 28514442, 33961781]; NCK1 (IntAct) [PMID 17474147]; NEUROG3 (IntAct/BioGRID) [PMID 28514442, 33961781]; OLIG1 (BioGRID) [PMID 15280210]; OLIG2 (BioGRID) [PMID 15280210]; PIK3R1 (IntAct) [PMID 17474147]; PLCG1 (IntAct) [PMID 17474147]; RNF123 (BioGRID) [PMID 29676528]; SPRED1 (IntAct) [PMID 32814053]; SRC (IntAct) [PMID 17474147]; TAL1 (IntAct/BioGRID) [PMID 33961781, 35140242].
ID4 interacts with TCF12 (BioGRID) [PMID 35440621]; TCF3 (BioGRID) [PMID 22354994, 35440621]; TCF4 (IntAct/BioGRID/HPRD) [PMID 11756408, 25609649, 28514442, 33961781].